Organism: Mus musculus
Source: MSigDB 2026.2.Mm, GO molecular function

Members (51):
Abcc4, Abcc5, Abcd1, Ank, Atp2a1, Lrrc8a, Mfsd2a, Panx1, Slc17a9, Slc19a1, Slc25a16, Slc25a17, Slc25a19, Slc25a23, Slc25a24, Slc25a25, Slc25a31, Slc25a32, Slc25a33, Slc25a35, Slc25a36, Slc25a4, Slc25a41, Slc25a42, Slc25a47,
Slc25a5, Slc25a51, Slc25a53, Slc33a1, Slc35a1, Slc35a2, Slc35a3, Slc35a4, Slc35a5, Slc35b1, Slc35b2, Slc35b3, Slc35b4, Slc35c1, Slc35d1, Slc35d2, Slc35d3, Slc35e3, Slc35g3, Slc37a1, Slc37a2, Slc37a4, Slc44a4, Slc46a2, Spns1,
Tmem241

Gene list: GOMF_ORGANOPHOSPHATE_ESTER_TRANSMEMBRANE_TRANSPORTER_ACTIVITY
organophosphate ester transmembrane transporter activity
Exact source: GO:0015605
